Organism: Homo sapiens
Source: Enrichr library Rummagene signatures
Set type: gene sets mined from supplementary tables of open-access papers
Resource: https://rummagene.com/

Labelled up (339):
ACADVL, ACO2, ADI1, AGRN, AKAP12, AKT1S1, ANKFY1, ANLN, ANXA6, AP2B1, AP3D1, APOE, ASH2L, ASNS, ATP1B1, ATP2A2, ATP6V1H, ATXN10, AURKA, BABAM1, BAG2, BAG3, BCAP31, BLMH, BLVRB,
BPI, BUB1B, CALU, CANX, CBX1, CCNB1, CD9, CDC123, CDC20, CDK5, CENPH, CEP350, CERT1, CHCHD3, CHD4, CIP2A, CKAP4, CKS1B, CLU, CNOT10, COL18A1, COL26A1, COL4A1, COPB2, COPG1,
COPS2, CRABP1, CSNK2A2, CTH, CTSD, CUL4B, CYB5B, CYB5R3, CYC1, DHX16, DKC1, DLG1, DNAJA1, DNAJB1, DNAJB11, DNAJC10, DNAJC7, DPYSL5, DYNC1H1, EIF1AD, EIF3H, EIF3L, EIF5, ELP3, EMC1,
EPB41L5, ERLIN2, EXOC4, EXOC5, EXOC7, EXTL2, FAH, FANCD2, FDFT1, FERMT2, FGF2, FLNC, FLOT1, FLOT2, FN1, FNTA, FTH1, FUS, FXR1, FXR2, G3BP1, G3BP2, GABARAPL2, GANAB, GCLM,
GLA, GNAI3, GNAS, GNL2, GPN1, GSR, GSS, H3C13, H3C14, H3C15, HACD3, HACL1, HARS1, HAT1, HMOX1, HMOX2, HS1BP3, HSP90AA1, HSP90AA4P, HSP90B1, HSP90B2P, HSPA13, HSPA1A, HSPA5, HSPA8,
HSPB1, HSPD1, HSPG2, HSPH1, HTRA1, IGF2R, ITM2C, ITPK1, KIF1A, KIF21A, KIF2A, KIFBP, KPNA6, LAMA1, LAMB1, LAMC1, LAMP1, LARP4, LHPP, LIG3, LLGL1, LMNA, LRRC59, LSM6, LUC7L2,
LYN, MAGED1, MAN2A1, MAP1B, MFGE8, MLLT11, MPHOSPH10, MRPL14, MRPL28, MRPS23, MRPS35, MTCH1, MTHFD2, NAA25, NAA50, NCBP2, NCBP2L, NCDN, NCLN, NCSTN, NDUFB10, NDUFS4, NDUFV1, NES, NID1,
NIPBL, NLRP2, NLRP7, NME4, NRBP1, NRDC, NSFL1C, NT5C2, NUCKS1, NUP43, PCYOX1, PCYT1A, PDHX, PELO, PES1, PHB1, PHB2, PIR, PLD3, PLK1, PLS3, PLTP, PMS1, PMVK, POGLUT3,
POLR2B, POLR2C, POLR3G, POR, PPP1R10, PPP6R2, PPWD1, PRCP, PRDX3, PRDX4, PRKAR1A, PRKCI, PRPF38A, PSMA1, PSMA2, PSMA3, PSMA4, PSMA5, PSMA6, PSMA7, PSMB2, PSMB3, PSMB4, PSMB5, PSMB6,
PSMB7, PSMC3, PSMC4, PSMC5, PSMD1, PSMD10, PSMD11, PSMD13, PSMD14, PSMD3, PSMD6, PSMD7, PSME4, PSPH, PUDP, RAB1B, RAB1C, RAB2A, RAB3GAP1, RAB3GAP2, RAB8B, RBM3, RCN1, RDH11, RELCH,
RIDA, RNF181, RPAP3, RPL14, RPL17, RPL18, RPL19, RPL26, RPL26L1, RPL27, RPL6, RPL7A, RPN1, RPN2, RPS18, RPS27, RPS27A, RPS6, RPS8, RPS9, RRM2, RTF2, RTN3, SDCBP, SEC22B,
SELENBP1, SERPINH1, SLC1A5, SLC3A2, SMARCD1, SNRPA, SNRPD1, SNRPD3, SNTB2, SNX27, SNX3, SPART, SQSTM1, STAU2, STOML2, STXBP3, SUMO1, SUPT5H, TACC3, TAGLN, TBC1D15, TF, TFAM, TK1, TM9SF4,
TMA7, TMA7B, TMED10, TPP1, TPX2, TRIOBP, TSFM, TTC1, TUBB3, TXNDC9, TXNL1, TXNRD1, TYMS, UBE2C, UBE4A, UBE4B, UBL5, UBQLN1, UBR1, UBR2, UBR4, UFD1, UNC45A, UQCRQ, USP47,
VCP, VIM, VPS26A, VPS35, VPS45, VPS4B, WBP2, WDR26, WDR54, XPO1, YKT6, ZC3H6, ZFAND5, ZNF532

Set: PMC5840266-41598 2018 22384 MOESM14 ESM.xlsx-Up-regulated-Gene Names
Study: PMC5840266
